Organism: Mus musculus
Source: Enrichr library MGI Mammalian Phenotype Level 4 2024
Set type: genes associated with a phenotype
Resource: http://www.informatics.jax.org/

Genes (19):
Alx3, Apaf1, Cdk13, Cecr2, Fbxo11, Grhl2, Gtf2i, Gtf2ird1, Nosip, Nubp2, Pdgfra, Rdh10, Shroom3, Ski, Sp8, Tacc3, Tet1, Tfap2a, Zeb1

Gene list: Midline Facial Cleft MP:0000108
